Organism: Aspergillus nidulans FGSC A4
Source: Gene Ontology annotations
Aspect: biological process
Evidence codes: IEA electronic annotation

Genes annotated directly (1):
- ANIA_00806 (WD repeat protein): involved in, IEA

GO term: ribosomal protein import into nucleus
The directed movement of a ribosomal protein from the cytoplasm into the nucleus, across the nuclear membrane. At least some ribosomal proteins, including rpl12, uses the importin 11 pathway as a major route into the nucleus.
Identifier: GO:0006610
Synonyms: ribosomal protein import into cell nucleus; ribosomal protein transport from cytoplasm to nucleus; ribosomal protein-nucleus import
Parent terms: is a protein import into nucleus
